Organism: Homo sapiens
Source: Enrichr library GO Biological Process 2026
Set type: genes annotated to a Gene Ontology biological process
Resource: http://www.geneontology.org/

Genes (14):
- SMS (spermine synthase)
- OAZ2 (ornithine decarboxylase antizyme 2)
- SAT1 (spermidine/spermine N1-acetyltransferase 1)
- DHPS (deoxyhypusine synthase)
- AOC1 (amine oxidase copper containing 1)
- ODC1 (ornithine decarboxylase 1)
- SAT2 (spermidine/spermine N1-acetyltransferase family member 2)
- PAOX (polyamine oxidase)
- AMD1 (adenosylmethionine decarboxylase 1)
- HDAC6 (histone deacetylase 6)
- HDAC10 (histone deacetylase 10)
- SMOX (spermine oxidase)
- SRM (spermidine synthase)
- OAZ1 (ornithine decarboxylase antizyme 1)

Gene set: Polyamine Metabolic Process (GO:0006595)
